Organism: Homo sapiens
Source: Gene Ontology annotations
Aspect: biological process
Evidence codes: ISS sequence or structural similarity

Genes annotated directly (1):
- FUZ (fuzzy planar cell polarity protein): involved in, ISS

GO term: negative regulation of neural crest formation
Any process that decreases the rate, frequency, or extent of neural crest formation. Neural crest formation is the formation of the specialized region of ectoderm between the neural ectoderm (neural plate) and non-neural ectoderm. The neural crest gives rise to the neural crest cells that migrate away from this region as neural tube formation proceeds.
Identifier: GO:0090301
Parent terms: is a negative regulation of epithelial to mesenchymal transition; is a regulation of neural crest formation
Regulates: negatively regulates neural crest formation
